# BL2502 (REST)

Organism: Homo sapiens
Source: Harmonizome dataset NURSA Protein Complexes
Set type: protein complex
Association: protein-protein complex associations by identification of protein in complex recovered using IP-MS
Measurement: protein complex by immuno-precipitation followed by mass spectrometry

Genes (418):
AAR2, ABCF1, ACTA1, ACTB, ACTBL2, ACTC1, ACTL6A, ACTN3, ACTN4, ACTR1A, AHNAK, ALDOA, ALYREF, ANAPC1, ANXA2, AP2A1, AP2A2, API5, ARCN1, ARID2, ATAD5, ATP1A1, ATP5F1A, B3GLCT, BBX,
BCAS2, BLM, BTAF1, C1QBP, CABIN1, CANX, CAPZB, CARMIL1, CCAR2, CCT4, CCT7, CDC5L, CDC73, CDH6, CDYL, CEBPZ, CENPV, CHD3, CHD4, CHORDC1, CHTF18, CHTOP, CIRBP, CLASP1, CLASP2,
CLTA, CLTC, CLTCL1, CNOT1, CNTNAP4, COPA, COPB2, CPS1, CRYAB, CSNK2A2, CSNK2B, CTNNBL1, CWC15, CYLD, DAPK3, DBN1, DCD, DCTN2, DDX17, DDX18, DDX21, DDX23, DDX24, DDX27, DDX31,
DDX3Y, DDX46, DDX47, DDX5, DDX50, DDX51, DDX52, DDX55, DHX15, DHX33, DHX8, DHX9, DKC1, DSP, DYNC1H1, EEF1A1, EEF1A2, EEF1G, EFTUD2, EHMT1, EHMT2, EIF2AK2, EIF2B4, EIF3A, EIF3E,
EIF3L, EIF4A3, EIF5B, EPPK1, ESYT2, EXOC4, EXOSC1, EXOSC10, EXOSC2, FBL, FCMR, FIP1L1, FKBP15, FLII, FLNA, FLNB, FLOT1, FTSJ3, GATAD2A, GCN1, GLYR1, GNL2, GNL3L, GSN, GTF2H1,
GTF2H4, GTF2I, GTF3C1, GTF3C4, GYG1, H1-1, H1-3, HDAC1, HDAC2, HK1, HNRNPA1, HNRNPA1L2, HNRNPA2B1, HNRNPA3, HNRNPC, HNRNPF, HNRNPH2, HNRNPH3, HNRNPK, HNRNPL, HNRNPM, HNRNPR, HNRNPU, HRNR, HSP90AA1,
HSP90AB1, HSP90B1, HSPA1B, HSPA1L, HSPA5, HSPA8, HSPA9, HSPB1, HSPD1, IGF2BP3, IL10RA, ILF2, ILF3, IMP3, INO80, INTS1, INTS7, IQGAP1, ISL1, KARS1, KAT7, KHSRP, KNOP1, KPNA2, KPNB1,
KRI1, LAS1L, LIMA1, LIMCH1, LMNA, LMO7, LRRFIP2, LUC7L3, MAD1L1, MATR3, MCM7, MDC1, MED30, MEF2D, MKI67, MLLT1, MSH6, MTHFD1, MTOR, MTREX, MTUS2, MVP, MYBBP1A, MYH14, MYH8,
MYH9, MYL12A, MYL9, MYO18A, MYO1B, MYO1C, MYO1E, MYO1F, NAT10, NCAPD2, NCKAP5, NHP2, NIP7, NOL10, NOLC1, NONO, NOP2, NOP56, NOP58, NOP9, NPM1, NTRK3, NUCLEOLIN, NUMA1, NXF1,
OGT, PABPC1, PAF1, PARP1, PAXBP1, PBRM1, PCBP1, PCBP2, PDCD11, PDHA1, PDHB, PELP1, PHF14, PKM, PKP3, PLEC, PNPT1, PODXL, POGZ, POLDIP3, POLR1A, POLR1C, POLR1G, POLR2A, PPP1R12A,
PPP1R12B, PPP1R18, PRKDC, PRPF19, PRPF4, PRPF8, PSMC3, PSMC5, PSMD3, PTBP1, PTPN18, PUF60, PWP2, PYHIN1, RAB1B, RAB33B, RAD17, RAP1B, RAVER1, RBM10, RBM15, RBM15B, RBM27, RBM28, RBM39,
RBP7, REST, REXO4, RFC1, RFC2, RFC3, RFC4, RFC5, RIF1, RNF213, RPL10, RPL10A, RPL12, RPL13A, RPL15, RPL18, RPL18P4, RPL19, RPL21, RPL23A, RPL24, RPL28, RPL3, RPL4, RPL6,
RPL7, RPL7A, RPL8, RPLP0, RPS13, RPS2, RPS27A, RPS3A, RPS8, RRP1, RSL1D1, RTRAF, RUVBL1, RUVBL2, S100A9, SART1, SENP3, SEPTIN2, SEPTIN7, SEPTIN8, SEPTIN9, SETD2, SF3B1, SF3B2, SF3B3,
SFPQ, SHMT1, SKIC8, SLC1A5, SLC3A2, SMAD7, SMARCC2, SMARCE1, SMC3, SNRNP200, SNRNP40, SNRPA1, SNRPN, SPATA2, SPATS2, SPECC1L, SPTAN1, SPTBN1, SRP72, SRRM1, SRRT, SRSF9, SSRP1, STOM, STRADA,
STRBP, SUPT16H, SVIL, SYNCRIP, TAF6L, TANC1, TANC2, TBL3, TCOF1, TFRC, THOC2, THOC3, TJP2, TMPO, TOP1, TOP1MT, TOP2A, TOP2B, TPM1, TPM3, TPR, TPX2, TRA2A, TRA2B, TRIP10,
TRIP12, TRRAP, TSR1, TTK, TUBA1B, TUBA3E, TUBA4A, TUBB, TUBB3, TUBB4B, TUBB6, U2AF1, U2AF2, UBTF, UPF3B, URB2, USP36, USP39, UTP18, UTP20, UTP4, VDAC2, VIM, VIRMA, VPS35,
VPS4A, WDHD1, WDR3, WDR36, WIZ, XPO1, YWHAB, ZBTB21, ZC3H13, ZC3H18, ZC3HC1, ZCCHC8, ZFC3H1, ZKSCAN1, ZNF148, ZNF318, ZNF695, ZWINT
